# hsa-miR-4749-5p

Organism: Homo sapiens
Source: Enrichr library TargetScan microRNA 2017
Set type: predicted targets of a microRNA
Resource: http://www.targetscan.org/

Genes (1198):
USP4, KRT6A, PIP5K1C, PMEPA1, IER5L, NADK, FAM107B, SLC7A8, H6PD, C2CD4C, TNFSF12, CRAMP1, SH3BGRL3, CACNA1I, CYB561D1, TBL1X, NANOS1, EDDM3A, AKAP13, KIAA0040, NSD2, ADAP2, SEPTIN2, EWSR1, MAP1LC3A,
CBX4, LMTK1, PITPNM2, LIMS2, ZBED11, IRX3, BICDL2, DUSP14, SNPH, EFNA2, LRFN2, KLC2, CASKIN1, MTMR10, NCBP3, SNN, CTDSP1, SOHLH2, SMAD3, GPSM3, RFX1, LMAN2L, C1D, EPOP, ATP11A,
SPMIP8, ACTA1, SSH1, SLC9A3, APOE, DIDO1, CDC42BPB, TSPAN14, TRIM58, APOBEC3D, BOK, VANGL2, ZBTB46, ESR1, ANK1, ANO7, DISP3, PHETA1, SNAP29, ARHGEF18, ST3GAL2, SYT15, ZNF618, ZNF385C, AP2A2,
KIF1C, RMND5A, UNC5A, MTHFR, DPY19L3, CNOT3, FOXL2, FBXL20, SPON2, MYL9, TRAK2, ST6GAL1, PPP1R12C, N4BP3, TSPAN18, ZNF629, SOX11, LRRC46, CD40, NR5A1, IL36RN, FOXK2, MKNK2, SPECC1L, FAM32A,
EPS8L2, UBE2NL, DIP2A, GLO1, PEX26, SRGAP1, ZFYVE28, PLGLB1, NPTX2, GAS7, WWP2, IGHMBP2, TOR4A, SLC39A3, PRKCG, BAHCC1, C10orf55, PNKD, EFNB2, SHISA6, DLGAP4, KCNJ1, ZIC4, PRDM16, GMDS,
BIRC5, FXYD1, CLU, CLDN16, SEZ6, MEGF6, PMPCA, BIN1, VGLL4, ACAP3, HRAS, LETM1, CLXN, ZCCHC3, ITPRIPL2, MNX1, PPP1R3G, RHBDD1, ERF, MED22, LASP1, RAB17, TMEM102, FGFRL1, CAMKK1,
BARHL1, GPER1, C1QL1, IGSF9B, ZNF701, CALR, HOXC6, PHLDA1, CAB39L, CLCN7, TIMM44, PDGFA, MIR1915HG, POLM, PMP2, SOX1, CBL, PORCN, HIVEP3, SHISA7, TVP23A, ENTPD2, NPAS4, SELPLG, WBP1L,
PARVA, NAT16, PLEKHO2, KLRG1, DPEP3, PRKRIP1, ROR2, SACK1A, NXPE3, C10orf105, THY1, PTAR1, DENND2B, RIMS4, CASS4, C8orf82, MINAR1, INPP5K, SIX3, ISLR2, TMEM240, PGF, UBE2G2, SURF4, TAPBP,
RAB35, TNN, C1QTNF1, PPP1R16B, UNKL, PFAS, BICDL1, IGF2, GSTM2, RRAGA, ASB16, HIPK2, NUCB1, CDK6, USP40, PPTC7, TP53I11, DES, PBX1, MAZ, BORCS6, LINC03040, GOSR2, TCF7, MDGA1,
PRSS22, ASPDH, TMEM139, CACTIN, ZBED10P, NCAM1, RAB37, ATXN7L3, HAPLN3, KCNC1, FAM78A, LPIN1, EMID1, APBB2, DRC4, TSPAN15, HOXA9, UMODL1, KDR, MVB12A, CELF2, ABL2, RNPEP, DACT2, ZBTB22,
SBF1, ARHGEF4, LRRC61, KBTBD11, PLEKHG4B, UBL4A, KIF26A, MELTF, PAFAH1B1, CTU1, TMC4, RTN4RL1, INPPL1, ELFN2, CTNNBIP1, C1QL4, BBS1, HSPG2, RAB5C, TLR6, SERTAD2, EDNRA, TRIM46, SNX1, FKBP9,
SNRNP200, SEPTIN6, NFAT5, PRRC2B, BAIAP2, PFKFB3, SYT8, SMCR8, TOX, KALRN, SPHK2, SLC66A2, CCDC33, ABCF3, CYB5B, ABL1, ADRA2B, OTOS, DOT1L, TP53I13, JUN, SDCCAG8, PDE4C, CBX6, STX1A,
GALNT17, TBX1, RGS16, TRABD, LRTM2, DDX23, CELSR1, FHL3, SYNDIG1L, GP1BB, C1QTNF3, PELI3, VAT1, WWOX, CAMK2G, LYPD2, NALCN, GJA1, SIN3B, TTBK1, CRP, PTPRS, WIPF3, ADAMTSL1, PPARA,
SPATA31D4, MSC, FEV, SYT7, TMEM59L, CRABP2, EEF1A2, YIF1B, TAFA5, HES2, FBXL16, LPIN3, SDHAF2, NXNL1, BRD3, SEMA6C, SIGLEC12, ASPNAT, RUSC1-AS1, TSSK6, PRRT2, RPP25, TOR2A, JCAD, PRDM12,
MEGF8, SLC39A9, PLEKHM3, GPBAR1, HABP4, FARP1, CLUH, BEGAIN, IL17C, ELAC2, TMEM158, PM20D2, ARF1, ISYNA1, RPL28, ANKRD45, ARL8A, CXCR3, RAB27A, SEC61A2, ARHGEF6, VASH1, HUWE1, TRIM32, CCDC106,
SPEF1, CCDC69, METTL5, TNFRSF8, PGS1, SLC13A5, KCTD12, SORCS2, CDC42EP1, HOXB4, HIC1, ABCE1, SEMA4D, PTBP1, NAV1, SYNDIG1, FXYD3, RPS6KA2, COL8A2, ZCCHC24, IKZF1, OLIG1, MLLT6, SH3GLB2, ATXN7L1,
CAMK2N2, SETD4, CCDC144A, CTC1, CD8A, LYNX1, ESPN, TTYH3, SORL1, STK35, PABPC1L2A, TMBIM1, SPTBN4, FADS2, RIMS3, TMEM259, MED24, EXOC4, PRKX, MAFK, CYP2B6, TMUB1, PPP1CA, TRIM65, TRIM54,
HMG20B, RBPMS, FLYWCH1, KANK2, FGD5, WFIKKN1, CPSF7, CYP8B1, OLFM2, SLC22A13, CTXN1, ASCL2, SRRM3, AKT2, KCNJ12, LSAMP, HR, GYS1, ZC3H6, PLOD3, NXPH4, STN1, PTAFR, HECTD3, FKBP8,
BRF1, ARFRP1, UNC5CL, SMIM12, KIFC3, NEUROD2, SFMBT2, PLGLB2, ERC1, SLC26A9, NRXN3, DGKZ, ZDHHC7, ENTPD1, RGS5, ATP1A4, B4GALNT3, PIK3R2, DPYSL5, PAK6, ZNF490, MVB12B, SNX8, GBX2, ANAPC2,
GDAP1L1, SCN1B, SNX20, GPD1, SLC39A8, CNN2, HDAC10, CORO7, TMEM185A, ACSL3, AKT1, HOXD3, FBLIM1, GPSM1, STAT3, TULP1, ACAP1, MVD, TSPAN33, SRCIN1, ACO2, HOXB9, KCNK3, IER5, RER1,
CADPS, HS6ST1, SDHC, GATD1, ABLIM1, GSTM5, TMEM114, WDFY2, SLC1A4, ATP6V0A1, ARFGAP1, ICOSLG, TMEM184B, SLC11A1, MIER1, ARHGAP26, KATNIP, COL6A2, KMT2D, KXD1, GPR173, NDUFA10, UGGT1, MAN1B1, BMP8A,
LHX3, MIER2, PI4K2A, GALNT16, LHB, TMOD3, ZNF628, MIA2, ATP2B2, SAPCD2, ZC3H7B, EPHA10, SPPL3, HNF4A, TNRC6B, TUBA8, EIF1AD, RTN2, PDZD4, ACP3, CYP21A2, SFTPB, TNNI1, PRRT1, GPRC5B,
TMEM63A, DNAJC11, MAPK8IP3, SPTB, MECP2, SLC9A9, IGDCC3, ZNF324B, ALPL, SFXN5, PCSK6, GNAI2, TSPAN9, SHE, DGAT1, SLC34A3, COQ4, DLGAP1, CHMP1A, NOTCH1, DLG4, ISY1-RAB43, NHERF2, PPP2R5B, MYO9B,
PAX1, CAVIN1, RBM38, ORAI2, MXD4, CORO1A, ADAMTS15, SEL1L, POFUT2, ANKRD13A, SYNGR1, SLC9A8, RAB11FIP3, LDOC1, NINL, INKA2, CELF4, ULK3, NAA60, ZC3H12D, PARP10, LINC02693, SHISAL1, ATAD3C, ARHGEF1,
RAB43, PLD4, RAX, INTS15, PLEKHG2, THTPA, HOXB8, CAMKMT, STPG3, HLCS, ACP2, AGFG1, PABPC1L2B, NSL1, AJAP1, RFX2, PPM1F, LBH, FOXRED2, MBP, COMT, TNS2, ZIC1, PNMA5, RFNG,
CLDN23, AP5Z1, ACBD4, ASXL2, IL17REL, PHETA2, DIRAS1, ZNRF3, NETO1, RARG, SBK1, THSD4, LARP4B, RIN3, WIPI2, ALAD, ADGRD1, KIAA0930, MUC21, TGFA, THBD, REEP2, ERO1B, SPI1, STX17,
SLITRK1, CLDN5, SOBP, PGBDF, ZNF605, DAB2IP, ZNF516, MCRIP1, N4BP1, SURF6, NPW, ANKRD13B, PSCA, AKAP3, MYL6B, GSE1, STARD3, AKT1S1, NKIRAS2, TESC, HNRNPUL2, UBA5, IFT46, CNNM1, C6orf141,
SUSD4, OTUB1, SLC7A5, ETV6, SLC25A10, ABO, SACK1H, ALDH6A1, BDH1, AGRN, REG3A, SLC25A40, GPC1, TSPYL2, B3GALT6, KCNQ4, CHMP6, EFNA5, NUDCD3, DLGAP2, ZYG11A, GIPC1, FIZ1, PAX2, FAAP20,
HPCAL1, PRXL2B, RAPGEF3, RFT1, MAP1LC3B, CCDC3, SLC48A1, FIGNL2, F2R, CHRNB2, SRRM4, MAPKAPK2, R3HCC1, HARS1, DNAJC16, SORBS3, SLC17A7, CDK5R1, FOXE1, CLIC5, GRM1, ATP2A2, USP31, KCND1, EEF2K,
AMBRA1, SLCO5A1, KPRP, ATG9B, ZNF787, MAD2L2, MMP25, SLC2A6, CUX1, CTIF, ARF3, HIC2, ZNF710, NAV2, DHX37, FASN, MAP4K2, NBL1, SOD3, H2AX, IL17RD, CACNA2D4, TRAPPC1, KREMEN1, CALY,
PLCB3, PTOV1, RAI14, TBC1D13, ZNF784, TPGS1, AARS1, OSBPL7, NUB1, EVC, GRIK5, MYH9, LRCH1, HTT, TOM1L2, GPR107, TSC22D1, CYTH1, LRCH4, RNASEK, NCKAP5L, ANKFY1, CEP170B, TCF3, TRIM36,
SCAMP4, KDM6B, PRKACA, PTGES2, DPP9, CD209, PLXNA1, SLC25A44, OLFM1, RFLNA, GPT2, TACC3, SCGB2B2, TFAP2B, PTDSS2, RNF222, RGS6, CEP104, ATOSB, ICAM5, CALU, EHMT1, GAGE1, ARB2A, PHKA2,
TET3, NCDN, PDE2A, SARM1, BET1L, CNP, RTL10, TSPYL4, NRARP, ABLIM2, CCDC120, GPRIN1, GFRA2, STXBP1, NHSL3, MANBAL, KCNE5, SH3GL1, C1QTNF8, CKMT1B, OTUD4, CIAO1, EBF4, LGI3, CACNA2D2,
SAMD10, TSKU, CASZ1, ZBED1, EFR3B, CREB3L3, CDH23, PEAK3, PADI2, OSBP2, GNB1L, CRB2, IQSEC3, ZNF385A, TCF7L1, PPIL2, FHIP2B, FKBP7, CC2D1B, TECPR2, FGFR3, PLA2G15, ATP1A2, SAP18, NTN1,
RALGPS1, GNG13, TUBB4A, OGFOD2, KMT5A, CXorf38, EIF2AK1, UBE2L3, CYB561, CLCN6, SIK1, KCTD2, ZNF585B, DPF3, KCNG4, ADAM8, ARHGAP35, CDC42EP5, ZFTA, DPP6, OPN4, GIGYF1, CLYBL, UBXN6, SDC1,
GLIS1, SUFU, SZT2, CHRNA4, NPB, SECTM1, PPFIBP2, HPS4, ARHGAP39, EZH1, MSLN, LRRC75B, PLD3, SMCO4, FOSL2, CCDC9B, YTHDC2, GREM2, SOX3, ZNF562, CD81, CDC14B, STARD8, EEF2KMT, MMP14,
NF2, PNMA8B, LYRM9, NTN5, NLE1, ZBTB7B, B3GALT5, TEAD1, PHF21B, WBP1, CBX7, KRT71, ADCY1, SLC45A3, PRKCA, CYP3A43, ZNF512B, PRCD, ALX4, RPTOR, RNPEPL1, FOXF1, ATP2B4, ARHGAP31, LHFPL3,
ONECUT2, SPOCK2, NLGN2, EXTL1, BTBD3, LRATD1, NPHP4, PTGDS, TFEB, PRC1, CCDC169-SOHLH2, HCFC1, COL23A1, SLC25A27, DGKQ, SEMA3F, PCSK1N, PADI1, MRI1, EFHD2, GRIK3, AP3D1, CCNYL1, TFDP2, PDE4A,
DBN1, RNMT, FAM53B, HOXC10, ZFR2, LYPD3, CDHR1, GLYCTK, RASL10B, YPEL3, STX1B, PITPNA, CNPY3, CALML5, IL17RE, CCL22, SH2D1B, ZNF343, RAB8B, PHC2, FSTL4, PRMT2IP, PPHLN1, FEZ1, EGR4,
RFC2, ADAR, PDXP, RNF166, TBC1D25, PLIN4, RARA, PPDPF, RAB3B, TRAF3, TLE4, ZYX, FSCN1, CCM2, HSF1, MTSS2, RGMA, ZMIZ1, TENM4, GJD3, GMEB2, PRX, ATF7, UPF1, ADGRL1,
UCK2, ACOXL, CACNG4, TMEM143, RALGAPA2, SLC10A7, RCN1, PLCXD1, ANKRD52, SOX12, DNAJC30, LRPAP1, ERI3, TMEM132D, CCND3, DMWD, OAS3, PDGFRB, GPR26, ZNF558, ADCY5, PHOSPHO1, EPB41L4B, PIGL, COPS7A,
ZIC2, ZFP3, GNG7, ZNF747, MYT1, IQSEC2, LRRK1, LFNG, STK10, MROH6, SP2, NDOR1, SLC6A1, EN2, CENPO, ENG, PKD1, PIP4K2A, DOHH, GRAMD2A, RAP1GAP2, RIMBP2, DGKD, GRB2, PEX5,
KLHL6, RNF39, NFIX, PDE7B, NXNL2, LHFPL1, CPLX2, STUM, TMCO1, GNB1, PTPN5, ITPKA, MLLT1, ACVRL1, DLC1, BCORL1, GAREM2, FOXL1, HOXB5, NCS1, FAM167B, ADCYAP1R1, B3GAT1, PIK3R5, CLDN15,
RCN3, BACE1, MSI1, CPTP, GRSF1, RS1, ASB6, PLIN1, ECEL1, VWA1, CLMN, SLC6A6, DOCK8-AS1, EPPIN, STON1, SH3PXD2A, NDRG1, UNC13D, BCL11B, PACSIN2, MRTFA, GRB10, SEMA4C, SPATA31D3, RXRA,
BRD1, ZNF696, SERPINA1, SPATA46, CYS1, XKR4, DISC1, CTTN, ZNF70, VAV3, FMNL1, NCLN, SLC6A2, CLSTN1, SFRP1, POU3F1, FBXO36, WAS, LRRC8A, SMPD3, BMPR2, DIP2C, LINC02908, CES3, EPAS1,
ASCC1, ADAMTS14, BTBD7, RABL2B, TRPM4, CHERP, KCNJ5-AS1, CUTA, MED15, BLK, USP7, BICRA, OSBPL5, SLFN13, INSL3, JUP, ALDH3B1, WDR3, NTNG2, SHPK, ARL15, MASP1, RAPGEF1, PITX1, AIF1L,
EXTL3, ARHGAP1, COXFA4L2, POLR3H, SEPTIN1, PSAP, METTL8, APLNR, UBFD1, IL11, EVI5L, MYO7B, GPR132, GID8, TRIM31, ZBTB7A, SLC35E2B, ELAVL3, HOXA3, OBSCN, RBCK1, CELF5, MGAT1, WNT1, SLC45A4,
KLLN, ITGA2, SHISA5, LRRC15, EHD1, RPA1, PGPEP1, ASIC1, RASL10A, PPFIA3, CTBP1, SLC25A48, SGSM2, OTOF, KIF21B, RUNX3, CACNG8, SIGLEC7, IER3, GATAD2A, TENT4A, ACOT11, FBLN2
